500 genes up regulated by MERS infection of Calu3 cells
Homo sapiens, Enrichr library COVID-19 Related Gene Sets 2021

Set type: gene sets from coronavirus studies: infection signatures, host interactors and screen hits
Resource: https://maayanlab.cloud/covid19/

Genes (477):
JMJD1C, PAN2, REL, EFNB2, CEACAM19, RC3H1, BCL3, PPRC1, ELF4, AKAP17A, SETD5, ATMIN, STAM, CSF1, SART3, BRPF1, KDM2A, RNF4, PARP8, ADORA2B, TNIK, GEMIN5, TRIB1, SLC38A7, GEM,
FOSB, FOSL1, WWC1, ZNF550, WDR7, LONRF3, MGA, RBBP8, TXNIP, PIM3, NOS3, CHMP7, EIF4ENIF1, MTMR9, ZBTB24, CELSR3, URGCP, DPH2, TNFRSF10B, XPO5, DNAJB6, ARID2, NAXD, NCOA5, ADPRHL1,
TET2, PPP1R10, NOP2, USP24, TUFT1, ZNF16, YY1AP1, DIP2C, EPC1, NTNG2, KPNB1, FBXO31, STX3, TNFAIP3, UBR1, ZNF317, PDRG1, MAP3K9, RASAL2, ARID3B, RABGAP1, ZBTB43, RNF111, ANKRD17, INPP5E,
KIAA1671, POLR3C, CSRNP1, KANSL3, DCAF1, ZNF280C, HMG20A, GADD45B, SMG7, UBD, AKIRIN1, SLC25A25, DCP1A, PHC3, CBLL1, FEM1A, LETM2, NKRF, HMGXB3, IL6R, SNRK, MED26, TANC2, ZMYM4, PISD,
ERN1, RRP1B, SMOX, MBD1, SETD2, ZNF211, NFKBIA, MAFG, RBBP6, GOLGA5, CRELD2, SLC8A2, TSC22D2, GADD45A, GGA1, GSK3B, BHLHA15, GSPT2, TNKS, ITSN2, ZC3H4, WTAP, SOCS2, USP36, MARK3,
ZNF140, SACK1C, MAFF, ATXN2, ZBTB48, ETF1, SCAF8, PNO1, LYST, ABL2, CNOT4, CXCL3, LARP1, TAF3, ZNF274, BCAR3, ASH1L, ZNF35, IFIH1, FGF2, SERTAD2, HDAC9, DUSP1, PTPRZ1, TSR1,
NPLOC4, GAPVD1, MLLT10, CDC6, BIRC3, SPATS2L, MB21D2, RND3, GCC1, PER2, LZTR1, RNF145, ZBTB9, GOLGA1, NEURL3, EHBP1, TTI2, TULP4, NGDN, FGD6, ZNF17, RNF216, RAF1, TFCP2, STT3A,
ZNF462, TNFRSF12A, SETDB1, BACH2, ZKSCAN5, RALGAPB, HIVEP2, POLR3A, GOLGA3, RND1, ZNF407, SOX9, ARRDC3, CHD4, RUBCN, EGR3, DDX24, QTRT2, RBM18, DNAJB1, ARL4C, BIRC6, RHBDD3, XBP1, ZNF526,
GIGYF2, FOSL2, TAB3, CDC42EP3, RASGRP1, ZNF710, GOSR1, GGA3, INO80, INTS6, PTPN1, TP53BP2, UBAP1, SIK3, USP54, CDK12, PPP1R15A, NR3C1, VEGFA, PRDM4, GLIS3, GCNT3, MAX, DHX30, TOPORS,
NRP1, IL32, SCAF4, NFRKB, HKDC1, MED23, MTMR3, TJP1, FOXO3, MAPKAP1, ATF7, RNF41, PLAGL2, ZNF335, CXCL1, TTPAL, USP10, ETS1, MED1, ZNF473, SEC31A, GMEB2, RUSC2, ZFP91, ZC3H12C,
MED13L, LRIG2, FNDC3B, MOK, PIP5K1A, USP42, KLF10, KDM6B, RCOR3, ABTB2, BICD1, RAD51D, ZFAT, ZBTB4, ICAM1, NEURL4, FSTL4, MTF1, HNRNPC, ANKRD40, THAP1, CREB5, SH3RF2, ADAMTS1, EDC3,
SLC25A38, SUPT20H, TNFSF15, QKI, NOL6, DDX20, ARMC8, IL6, LPIN2, TXNL4B, GCSAML, GIN1, DPF2, RRP12, GGNBP2, JUN, GTPBP4, FILIP1L, TIAM2, ZNF81, PITPNB, RCAN1, KCTD5, RHOBTB1, ZNF410,
SYDE2, NRIP1, UBR5, USP21, SHROOM3, NHS, TANC1, SEC24D, ARHGEF2, ZNF77, VWDE, PARD3, VCAN, SMAD7, TXNDC11, BRPF3, SRPRB, SRPRA, NUAK2, KIAA0753, CSNK1G1, RAD52, E2F6, SACK1G, BRD2,
CCNL1, COX10, ZNF217, ANKEF1, NCEH1, CXCL2, CSRNP2, NFATC3, ZNF197, FOXJ2, TADA2B, EPS15L1, ELP3, SESN2, RASSF1, AMD1, ZCCHC2, FXR2, YTHDC1, PSG4, DUSP16, CCDC86, YTHDF2, MAP3K1, EHF,
BDP1, IKZF3, USP15, ZNF3, MSL2, FRMD6, PSME3, SLC7A5, GNPDA1, EGR1, DHX37, TBC1D22B, PLK2, CYTH3, SRFBP1, NFX1, MID1, REPS1, TRAF1, DDIT3, IL1RAP, KLF4, NECTIN4, SMURF1, WAC,
COL20A1, BCL10, ZBTB39, SLC30A1, RBM33, MAML1, NECAP1, HELZ, ZNF764, PITPNM2, LATS1, CHD2, SFMBT1, ZC3H12A, AEN, ZC3H10, IRAK2, MRM1, FNDC3A, BRD1, THBS1, HSPB8, ZSCAN9, SPATA2, ARRDC4,
CDKN2AIP, ZNF227, CRAMP1, ELL2, RIOK1, IRF6, TRIM16, IP6K1, GPATCH2L, CDON, PMM2, FBXO32, ZNF34, KLHL18, TRA2B, TRIM32, CCL20, NAV3, ZNF398, EEF1G, BICD2, IGHMBP2, TIPARP, TSC22D1, ZBTB11,
NFKBIE, FAF2, NEDD4L, BDNF, TRPS1, FAM171A1, ATXN2L, FAM168B, NFXL1, RANBP10, IRF1, TGFBR2, HPS5, CXCL8, MTA2, MCPH1, POGZ, VPS18, ASAH2B, PPTC7, CSF3, RRP9, KAT7, TNKS2, SPIRE1,
PCNX2, HSPA9, ZNF319, PARP6, SAMD4A, GTF3C4, ANKHD1, PKP2, INHBA, KANSL1, ARHGAP32, USP31, SNX19, EIF4B, OSBP, PRKAB1, KLF6, RUNDC1, ATF3, ZFX, TNPO3, IER3, KDM5C, TNFRSF10D, UVRAG,
RNF146, ARHGAP17
